microRNA set: mRNA stabilization (GO:0048255)
Species: Homo sapiens
Database: miEAA, GO Annotations indirect mature

microRNAs (676):
hsa-miR-548p, hsa-miR-488-5p, hsa-miR-8485, hsa-miR-27b-3p, hsa-miR-6720-5p, hsa-miR-548g-5p, hsa-miR-340-5p, hsa-miR-570-3p, hsa-miR-151a-3p, hsa-miR-7850-5p, hsa-miR-149-3p, hsa-miR-193a-3p, hsa-miR-3130-3p, hsa-miR-1912-3p, hsa-miR-6829-5p, hsa-miR-6506-5p, hsa-miR-4644, hsa-miR-548d-5p, hsa-miR-6794-5p, hsa-miR-1207-5p, hsa-let-7c-3p, hsa-miR-10b-5p, hsa-miR-4304, hsa-miR-744-5p, hsa-miR-200b-3p,
hsa-miR-4516, hsa-miR-4282, hsa-miR-330-3p, hsa-let-7f-1-3p, hsa-miR-4760-3p, hsa-miR-6873-5p, hsa-miR-8085, hsa-miR-623, hsa-miR-5703, hsa-miR-6770-5p, hsa-let-7b-3p, hsa-miR-4307, hsa-miR-10a-5p, hsa-miR-517c-3p, hsa-miR-221-5p, hsa-miR-1-3p, hsa-miR-507, hsa-miR-658, hsa-miR-1976, hsa-miR-6807-5p, hsa-miR-5680, hsa-miR-4276, hsa-miR-608, hsa-miR-6733-5p, hsa-miR-4728-3p,
hsa-miR-429, hsa-miR-4499, hsa-miR-3129-3p, hsa-miR-4668-3p, hsa-miR-548ap-5p, hsa-miR-1911-5p, hsa-miR-6833-3p, hsa-miR-4536-3p, hsa-miR-125b-5p, hsa-miR-320e, hsa-miR-148a-5p, hsa-miR-6748-3p, hsa-miR-4786-5p, hsa-miR-106a-5p, hsa-miR-6505-3p, hsa-miR-6824-5p, hsa-miR-329-3p, hsa-miR-1227-3p, hsa-miR-17-3p, hsa-miR-548a-5p, hsa-miR-3612, hsa-miR-548g-3p, hsa-miR-1205, hsa-miR-6823-5p, hsa-miR-3176,
hsa-miR-1537-3p, hsa-miR-7702, hsa-miR-6750-5p, hsa-miR-30a-3p, hsa-miR-1255b-5p, hsa-miR-296-3p, hsa-miR-6836-5p, hsa-miR-200c-3p, hsa-miR-8063, hsa-miR-31-3p, hsa-miR-4422, hsa-miR-760, hsa-miR-4684-5p, hsa-miR-5681a, hsa-miR-1251-3p, hsa-miR-34c-3p, hsa-miR-22-5p, hsa-miR-129-1-3p, hsa-miR-423-5p, hsa-miR-5583-5p, hsa-miR-5100, hsa-miR-6499-3p, hsa-miR-3675-3p, hsa-miR-329-5p, hsa-miR-4293,
hsa-miR-504-3p, hsa-miR-642b-3p, hsa-miR-548ba, hsa-miR-1908-3p, hsa-miR-6838-5p, hsa-miR-4429, hsa-miR-6738-5p, hsa-miR-19a-3p, hsa-miR-320b, hsa-miR-6811-5p, hsa-miR-8088, hsa-miR-30c-5p, hsa-miR-20a-3p, hsa-miR-6511b-5p, hsa-miR-32-5p, hsa-miR-6779-3p, hsa-miR-6860, hsa-miR-4753-3p, hsa-miR-190a-3p, hsa-miR-6514-3p, hsa-miR-24-2-5p, hsa-miR-4438, hsa-miR-23b-3p, hsa-miR-135a-5p, hsa-miR-93-3p,
hsa-miR-6516-5p, hsa-miR-101-3p, hsa-miR-548am-5p, hsa-miR-5194, hsa-let-7a-5p, hsa-miR-548y, hsa-miR-3611, hsa-miR-641, hsa-miR-6511a-5p, hsa-miR-30c-2-3p, hsa-miR-606, hsa-miR-6086, hsa-miR-548x-5p, hsa-miR-4743-5p, hsa-miR-605-5p, hsa-miR-584-3p, hsa-miR-7156-3p, hsa-miR-30a-5p, hsa-miR-6801-3p, hsa-miR-382-5p, hsa-miR-367-3p, hsa-miR-939-5p, hsa-miR-6846-5p, hsa-miR-548aj-5p, hsa-miR-642a-5p,
hsa-miR-6817-3p, hsa-miR-559, hsa-miR-3529-5p, hsa-miR-548w, hsa-miR-106b-5p, hsa-miR-6833-5p, hsa-miR-384, hsa-miR-3187-5p, hsa-miR-544b, hsa-miR-519a-3p, hsa-miR-6866-3p, hsa-miR-7112-5p, hsa-miR-132-3p, hsa-miR-3936, hsa-miR-1233-5p, hsa-miR-508-5p, hsa-miR-548i, hsa-miR-8066, hsa-miR-107, hsa-miR-1324, hsa-miR-1255a, hsa-miR-500b-3p, hsa-miR-548o-5p, hsa-miR-548a-3p, hsa-miR-4724-5p,
hsa-miR-6783-3p, hsa-miR-106a-3p, hsa-miR-4659a-5p, hsa-miR-769-3p, hsa-miR-4537, hsa-let-7f-5p, hsa-miR-340-3p, hsa-miR-7845-5p, hsa-miR-1179, hsa-miR-7160-5p, hsa-miR-5698, hsa-miR-466, hsa-miR-3922-3p, hsa-miR-3158-5p, hsa-miR-4255, hsa-miR-140-3p, hsa-miR-218-5p, hsa-miR-126-3p, hsa-miR-6866-5p, hsa-miR-548j-5p, hsa-miR-8077, hsa-miR-6789-5p, hsa-miR-183-5p, hsa-miR-141-5p, hsa-miR-3680-3p,
hsa-miR-16-1-3p, hsa-miR-548ag, hsa-let-7e-5p, hsa-miR-4742-3p, hsa-miR-1285-3p, hsa-miR-3684, hsa-miR-3945, hsa-miR-331-3p, hsa-miR-551b-5p, hsa-miR-4713-3p, hsa-miR-1468-3p, hsa-miR-519d-3p, hsa-miR-541-5p, hsa-miR-499b-5p, hsa-miR-4648, hsa-miR-4686, hsa-miR-4296, hsa-miR-188-5p, hsa-miR-1295b-5p, hsa-miR-548az-3p, hsa-miR-519c-3p, hsa-miR-7-2-3p, hsa-miR-6810-3p, hsa-miR-573, hsa-miR-346,
hsa-miR-578, hsa-miR-6853-5p, hsa-miR-6825-5p, hsa-miR-4731-5p, hsa-miR-1266-3p, hsa-miR-548ai, hsa-miR-655-5p, hsa-miR-6165, hsa-miR-4451, hsa-miR-16-5p, hsa-miR-3184-5p, hsa-miR-3668, hsa-miR-875-3p, hsa-miR-4290, hsa-miR-3613-3p, hsa-miR-8073, hsa-miR-5586-3p, hsa-miR-181b-5p, hsa-miR-25-3p, hsa-miR-30e-5p, hsa-miR-3942-3p, hsa-miR-888-3p, hsa-miR-129-2-3p, hsa-miR-661, hsa-miR-4490,
hsa-miR-5689, hsa-miR-4799-3p, hsa-miR-4432, hsa-miR-5692a, hsa-miR-1343-5p, hsa-miR-149-5p, hsa-miR-548ab, hsa-miR-33a-3p, hsa-miR-302b-3p, hsa-miR-4322, hsa-miR-1256, hsa-miR-642a-3p, hsa-miR-6721-5p, hsa-miR-6783-5p, hsa-miR-6885-3p, hsa-miR-124-3p, hsa-miR-137-3p, hsa-miR-520g-3p, hsa-miR-548x-3p, hsa-miR-520g-5p, hsa-miR-450b-5p, hsa-miR-4668-5p, hsa-miR-3150a-3p, hsa-miR-491-5p, hsa-miR-4278,
hsa-miR-320a-3p, hsa-miR-6805-5p, hsa-miR-6817-5p, hsa-miR-6780b-3p, hsa-miR-548e-3p, hsa-miR-942-3p, hsa-miR-378a-5p, hsa-miR-3661, hsa-miR-4531, hsa-miR-4802-3p, hsa-miR-6133, hsa-miR-6819-3p, hsa-miR-6081, hsa-miR-23c, hsa-miR-493-3p, hsa-miR-548f-5p, hsa-miR-4769-3p, hsa-miR-6512-5p, hsa-miR-34a-3p, hsa-miR-15b-5p, hsa-miR-195-5p, hsa-miR-3124-3p, hsa-miR-3133, hsa-miR-6732-3p, hsa-miR-17-5p,
hsa-miR-197-3p, hsa-miR-223-3p, hsa-miR-4769-5p, hsa-miR-30b-5p, hsa-miR-4654, hsa-miR-759, hsa-miR-1226-5p, hsa-miR-15a-5p, hsa-miR-548au-5p, hsa-miR-5699-3p, hsa-miR-6763-5p, hsa-miR-18b-5p, hsa-miR-6827-3p, hsa-miR-1228-3p, hsa-miR-625-3p, hsa-miR-4765, hsa-miR-874-5p, hsa-miR-612, hsa-miR-205-5p, hsa-miR-548s, hsa-miR-5009-3p, hsa-miR-3130-5p, hsa-miR-936, hsa-miR-6841-3p, hsa-miR-326,
hsa-miR-208a-3p, hsa-miR-18a-5p, hsa-miR-203a-3p, hsa-miR-4649-3p, hsa-miR-4685-5p, hsa-miR-499a-5p, hsa-miR-4763-3p, hsa-miR-4687-5p, hsa-miR-548ar-3p, hsa-miR-4793-3p, hsa-miR-4496, hsa-miR-7159-3p, hsa-miR-3148, hsa-miR-6832-5p, hsa-miR-877-5p, hsa-miR-182-5p, hsa-miR-548ar-5p, hsa-miR-196a-3p, hsa-miR-221-3p, hsa-miR-7110-3p, hsa-miR-6730-3p, hsa-miR-4446-3p, hsa-miR-4705, hsa-miR-6132, hsa-miR-30e-3p,
hsa-miR-186-5p, hsa-miR-1200, hsa-miR-6831-3p, hsa-miR-409-3p, hsa-miR-4789-5p, hsa-miR-34b-5p, hsa-miR-548e-5p, hsa-miR-33b-5p, hsa-miR-383-3p, hsa-miR-3929, hsa-miR-455-3p, hsa-miR-339-5p, hsa-miR-410-3p, hsa-miR-6845-3p, hsa-miR-4265, hsa-miR-320d, hsa-miR-561-3p, hsa-miR-214-5p, hsa-miR-6510-3p, hsa-miR-3678-3p, hsa-miR-4722-5p, hsa-miR-6500-3p, hsa-miR-603, hsa-miR-4768-5p, hsa-miR-4699-5p,
hsa-miR-5047, hsa-miR-5006-3p, hsa-miR-877-3p, hsa-miR-302d-5p, hsa-miR-4735-3p, hsa-miR-6766-5p, hsa-miR-4478, hsa-miR-6878-5p, hsa-miR-766-3p, hsa-miR-6895-3p, hsa-miR-210-5p, hsa-miR-377-5p, hsa-miR-3144-5p, hsa-miR-302b-5p, hsa-miR-4672, hsa-miR-4254, hsa-miR-486-5p, hsa-miR-3154, hsa-miR-3121-3p, hsa-miR-3655, hsa-miR-4661-5p, hsa-miR-939-3p, hsa-miR-1185-1-3p, hsa-miR-1245b-5p, hsa-miR-590-3p,
hsa-miR-139-3p, hsa-miR-4789-3p, hsa-miR-6877-3p, hsa-miR-153-3p, hsa-miR-4755-5p, hsa-miR-3911, hsa-miR-140-5p, hsa-miR-3978, hsa-miR-9-5p, hsa-miR-522-3p, hsa-miR-6809-3p, hsa-miR-7976, hsa-miR-18a-3p, hsa-miR-1343-3p, hsa-miR-7152-5p, hsa-miR-92a-2-5p, hsa-miR-5189-5p, hsa-miR-640, hsa-miR-2117, hsa-miR-517a-3p, hsa-miR-1199-3p, hsa-miR-29b-3p, hsa-miR-4510, hsa-miR-7703, hsa-miR-7847-3p,
hsa-miR-5582-3p, hsa-miR-129-5p, hsa-miR-20a-5p, hsa-miR-1295a, hsa-miR-4306, hsa-miR-20b-5p, hsa-miR-3973, hsa-miR-2116-5p, hsa-miR-662, hsa-miR-4446-5p, hsa-miR-30d-5p, hsa-miR-617, hsa-miR-448, hsa-miR-6753-5p, hsa-miR-4731-3p, hsa-miR-940, hsa-miR-1245b-3p, hsa-miR-3153, hsa-miR-8062, hsa-miR-4277, hsa-miR-652-3p, hsa-miR-33a-5p, hsa-miR-98-5p, hsa-miR-2278, hsa-miR-1277-5p,
hsa-miR-548ad-5p, hsa-miR-4652-5p, hsa-miR-26b-5p, hsa-miR-4421, hsa-miR-4522, hsa-miR-597-3p, hsa-miR-6822-5p, hsa-miR-193b-3p, hsa-miR-4780, hsa-miR-548ah-5p, hsa-miR-7844-5p, hsa-miR-3142, hsa-miR-8069, hsa-miR-449c-3p, hsa-miR-6837-5p, hsa-miR-34c-5p, hsa-miR-6875-5p, hsa-miR-6811-3p, hsa-miR-638, hsa-miR-511-5p, hsa-miR-93-5p, hsa-miR-451b, hsa-miR-25-5p, hsa-miR-577, hsa-miR-122-5p,
hsa-miR-517b-3p, hsa-miR-3609, hsa-miR-5007-3p, hsa-miR-6759-5p, hsa-miR-6796-5p, hsa-miR-3941, hsa-miR-208b-3p, hsa-miR-3116, hsa-miR-5683, hsa-miR-4651, hsa-miR-6760-5p, hsa-miR-1283, hsa-miR-148b-3p, hsa-miR-26a-5p, hsa-let-7f-2-3p, hsa-miR-7-5p, hsa-miR-92b-3p, hsa-miR-24-3p, hsa-miR-519b-3p, hsa-miR-619-5p, hsa-miR-539-5p, hsa-miR-4468, hsa-miR-152-3p, hsa-miR-519d-5p, hsa-miR-4443,
hsa-miR-4696, hsa-miR-548c-3p, hsa-miR-4434, hsa-miR-1292-3p, hsa-miR-548ak, hsa-miR-6756-5p, hsa-miR-7-1-3p, hsa-miR-548ae-5p, hsa-miR-6849-3p, hsa-miR-619-3p, hsa-miR-5580-3p, hsa-miR-450b-3p, hsa-miR-4521, hsa-miR-6771-3p, hsa-miR-6798-5p, hsa-miR-7111-5p, hsa-miR-363-3p, hsa-miR-548ay-5p, hsa-miR-1260b, hsa-miR-5010-3p, hsa-miR-4720-5p, hsa-miR-1827, hsa-miR-374a-3p, hsa-miR-4716-3p, hsa-miR-490-3p,
hsa-miR-211-3p, hsa-miR-5094, hsa-miR-6788-5p, hsa-miR-548ae-3p, hsa-miR-4775, hsa-let-7b-5p, hsa-miR-7113-5p, hsa-miR-6870-5p, hsa-miR-548aq-3p, hsa-miR-1301-3p, hsa-miR-3924, hsa-miR-3650, hsa-miR-889-3p, hsa-miR-6731-5p, hsa-miR-6808-5p, hsa-miR-296-5p, hsa-miR-4723-5p, hsa-miR-431-5p, hsa-miR-548aw, hsa-miR-3926, hsa-miR-5011-5p, hsa-miR-3146, hsa-miR-6884-5p, hsa-miR-4752, hsa-miR-96-5p,
hsa-miR-144-3p, hsa-miR-570-5p, hsa-miR-548aj-3p, hsa-miR-185-5p, hsa-miR-1292-5p, hsa-miR-128-3p, hsa-miR-133a-5p, hsa-miR-6069, hsa-miR-548b-5p, hsa-miR-5192, hsa-miR-92a-3p, hsa-miR-665, hsa-miR-615-3p, hsa-miR-345-3p, hsa-miR-198, hsa-miR-6830-3p, hsa-miR-3191-3p, hsa-miR-503-5p, hsa-miR-4801, hsa-miR-4428, hsa-miR-935, hsa-miR-335-5p, hsa-miR-557, hsa-miR-4663, hsa-miR-548aq-5p,
hsa-miR-4283, hsa-miR-3913-3p, hsa-miR-6848-5p, hsa-miR-4252, hsa-miR-125a-5p, hsa-miR-520h, hsa-miR-1185-2-3p, hsa-miR-582-3p, hsa-miR-4495, hsa-miR-148a-3p, hsa-miR-6127, hsa-miR-3175, hsa-miR-3685, hsa-miR-9-3p, hsa-miR-1914-3p, hsa-miR-650, hsa-miR-548an, hsa-miR-4761-3p, hsa-let-7a-3p, hsa-miR-489-3p, hsa-miR-6873-3p, hsa-miR-6129, hsa-miR-6835-3p, hsa-miR-574-5p, hsa-miR-7162-3p,
hsa-miR-501-5p, hsa-miR-181a-5p, hsa-miR-2467-3p, hsa-miR-3074-5p, hsa-miR-342-3p, hsa-miR-620, hsa-miR-664a-3p, hsa-miR-1910-3p, hsa-miR-3692-5p, hsa-miR-6501-3p, hsa-miR-5588-5p, hsa-miR-548bb-5p, hsa-miR-6778-5p, hsa-miR-6739-5p, hsa-miR-19b-3p, hsa-miR-6869-5p, hsa-miR-3168, hsa-miR-4795-5p, hsa-miR-1295b-3p, hsa-miR-3662, hsa-miR-6734-5p, hsa-miR-4482-5p, hsa-miR-424-5p, hsa-miR-6834-5p, hsa-miR-146a-5p,
hsa-miR-4650-3p, hsa-miR-5589-5p, hsa-miR-6782-5p, hsa-miR-1307-3p, hsa-miR-548as-5p, hsa-miR-103a-3p, hsa-miR-92b-5p, hsa-miR-1255b-2-3p, hsa-miR-485-5p, hsa-miR-362-3p, hsa-miR-196a-5p, hsa-miR-6740-3p, hsa-miR-6893-5p, hsa-miR-7977, hsa-miR-548av-3p, hsa-miR-6744-5p, hsa-miR-548c-5p, hsa-miR-24-1-5p, hsa-miR-6810-5p, hsa-miR-98-3p, hsa-miR-631, hsa-miR-423-3p, hsa-miR-548f-3p, hsa-miR-224-3p, hsa-miR-6130,
hsa-miR-3126-5p, hsa-miR-497-5p, hsa-miR-4694-3p, hsa-miR-1270, hsa-miR-130b-3p, hsa-miR-4768-3p, hsa-miR-379-5p, hsa-miR-4708-3p, hsa-miR-6512-3p, hsa-miR-30c-1-3p, hsa-miR-3617-5p, hsa-miR-6769a-3p, hsa-miR-1296-5p, hsa-miR-320c, hsa-miR-374a-5p, hsa-miR-3616-5p, hsa-miR-30d-3p, hsa-miR-34a-5p, hsa-miR-4659b-5p, hsa-miR-2113, hsa-miR-484, hsa-miR-3163, hsa-miR-1246, hsa-miR-1247-3p, hsa-miR-21-5p,
hsa-miR-548h-5p
